# Retroperitoneal fibrosis

Organism: Homo sapiens
Source: Enrichr library Rare Diseases GeneRIF Gene Lists
Set type: genes associated with a disease
Resource: https://www.ncbi.nlm.nih.gov/gene/about-generif

Genes (21):
BRAF, CCL11, CCL18, CCN2, CCR5, CTNNB1, HLA-A, HLA-B, HLA-DRB1, IL1B, MDM2, NFASC, PDGFB, PHB1, PPARG, SIRT1, SPP1, THY1, TLR4, TNF, VEGFA
